Organism: Homo sapiens
Source: ChEA3 tissue library, cervix
Content: genes co-expressed with the factor in samples of this tissue

Co-expressed genes (300):
FPGS, PPP1R14B, FARSA, ADRM1, NDUFV1, ARMC6, DDX49, SUV39H1, TUBB4B, SPINDOC, NUDT8, CDK16, KLC2, MTFP1, NELFB, INTS5, ATAD3A, THOP1, RBM42, DVL1, COPE, H1-10, MISP, TIMM17B, NDUFS8,
RPP25, TMEM250, NCLN, NOC4L, TK1, DYNC2I2, PSMD3, NOB1, RBM10, DOHH, MTX1, PSMC3, PTGES2, MCM2, TOMM40, ZNHIT2, CRIP1, ZNF672, PREB, MRPS2, MCRS1, TRIM28, RNF40, URM1, DHX37,
FEN1, ANAPC2, POLD1, GAL, BABAM1, ELK1, PPP4C, MTA1, PITPNM1, RELA, CDCA5, PAGR1, IPO4, TFE3, MANEAL, PRPF19, GRK2, AHCY, RAVER1, PRDX5, SIVA1, NACC1, EXOSC5, EIF3B, SNRPB,
NOC2L, GPR137, MYG1, UBL4A, EMD, MZT2A, PRDX2, SCAND1, SSNA1, DDX39A, NTMT1, PCIF1, SARS2, TMEM109, EEFSEC, SF3A2, TUBG1, PQBP1, AURKAIP1, MAZ, XAB2, MEN1, EDC4, AC007325.4, RPL8,
UPF1, U2AF2, CPTP, EIPR1, ZNF282, NSUN5, PSMG3, POLR2E, E2F1, AGPAT2, PACSIN3, TMED1, ITPA, NLRX1, ARAF, RUSC1, HSPBP1, TAGLN2, TUBA4A, IMP3, JUP, C1QTNF12, SYVN1, GMEB2, PTBP1,
TBC1D13, SLC35A2, IKBKG, CCAR2, LMTK1, VAC14, CDK9, SGTA, MRPL12, NFKBIL1, PPP6R1, H2AX, BAG6, SENP3, DDX54, RHOF, CYC1, SHISA5, ATXN7L3, CDC34, MAFK, GNB2, UBE2S, SLC2A4RG, PELP1,
POLD2, SLC6A10P, PRR14, ST6GALNAC4, COX8A, PUF60, AIFM2, SRRT, MFSD12, MAF1, PEX10, SAC3D1, SLC19A1, REEP4, PPAN, KCNH4, OTUD5, FURIN, APEX2, SIRT6, MRM1, SLC27A3, HPCAL1, DPP3, SLC25A39,
FKBP8, TNFAIP1, DNAAF5, RIC8A, RITA1, ZMYND19, FTSJ1, TMEM11, PFKP, SLC25A11, WDR18, RPL29, ABHD16B, HSD17B10, ALDOA, MZT2B, PRDM12, ABCD1, NIBAN2, TAOK2, MTA2, PYCR2, RUVBL2, CYBA, CCDC86,
ADISSP, DCAF15, RPS6KB2, CDK2, SLC6A8, AIP, FZD10, NME2, ENTR1, IRAK1, MRPS12, PRMT1, CTDNEP1, LRRC61, MAP3K10, MESP1, STXBP2, ECE2, SAMD1, TSPAN4, TMEM161A, UQCRC1, GPX1P1, SURF2, PKM,
HACL2, ZGPAT, TTLL12, MPDU1, WDR24, ERAL1, KIAA2013, YIF1A, GTPBP3, AAR2, ADGRE5, SLC39A1, SLC27A4, CSNK1G2, INPPL1, CCDC22, ECSIT, PHRF1, CENPB, TCF3, PRKCSH, GHDC, IMPDH1, RCC1L, ZNF598,
TNK1, SCAF1, PPME1, USP19, SNRPA, GAPDH, ZC3H3, JMJD8, MCM5, RPAP1, TSR2, OTUB1, ZWINT, RPL18, FSTL3, DPP7, BCAT2, ATXN2L, RPS2, KLHDC3, MCM7, CDC37, DHX38, HMG20B, COLGALT1,
ULK1, FBRSL1, EGFL7, RMDN3, TMED9, PMF1, PRICKLE3, CDIP1, BLVRB, RNF26, NOL3, PFN1, HAUS7, CLUH, PRR22, SMOX, GTF3C2, ARF5, SAPCD2, ERI3, GALE, IGHMBP2, DAZAP1, NR2F6, RHBDD2

Transcription factor: ESRRA (estrogen related receptor alpha)
